Organism: Xenopus laevis
Source: Alliance of Genome Resources disease annotations
Evidence codes: IEA electronic annotation

Associated genes (1):
- ercc1.L (excision repair cross-complementation group 1 L homeolog): implicated via orthology, IEA based on ERCC1 (Hsa)

Disease: cerebrooculofacioskeletal syndrome 4
A cerebrooculofacioskeletal syndrome that has material basis in homozygous or compound heterozygous mutation in the ERCC1 gene on chromosome 19q13.
Identifier: DOID:0080914
Synonyms: COFS4; ERCC1-related condition; ERCC1-RELATED DISORDERS
Parent terms: is a cerebrooculofacioskeletal syndrome; is a arthrogryposis multiplex congenita; is a intellectual disability; is a cataract; is a Craniofacial Abnormalities
